Organism: Macaca mulatta
Source: Gene Ontology annotations
Aspect: molecular function
Evidence codes: IEA electronic annotation

Genes annotated directly (2):
- CDA (cytidine deaminase): enables, IEA
- ACTN4 (actinin alpha 4): enables, IEA

Further genes annotated to more specific terms (4):
- OARD1 (O-acyl-ADP-ribose deacylase 1)
- POLR1B (RNA polymerase I subunit B)
- POLR2B (RNA polymerase II subunit B)
- POLR3B (RNA polymerase III subunit B)

GO term: nucleoside binding
Binding to a nucleoside, a compound consisting of a purine or pyrimidine nitrogenous base linked either to ribose or deoxyribose.
Identifier: GO:0001882
Parent terms: is a carbohydrate derivative binding; is a heterocyclic compound binding
Child terms with annotated genes: purine nucleoside binding (1); ribonucleoside binding (3)
